# cancerassociated

Organism: Homo sapiens
Source: Harmonizome dataset GeneRIF Biological Term Annotations
Set type: biological term
Association: gene-biological term associations from literature-supported statements describing functions of genes
Measurement: association by literature curation

Genes (130):
- ABCG2 (ATP binding cassette subfamily G member 2 (JR blood group))
- ADAM12 (ADAM metallopeptidase domain 12)
- ADAM17 (ADAM metallopeptidase domain 17)
- AKT1 (AKT serine/threonine kinase 1)
- APEX1 (apurinic/apyrimidinic endodeoxyribonuclease 1)
- AREG (amphiregulin)
- AXIN2 (axin 2)
- BARD1 (BRCA1 associated RING domain 1)
- BMI1 (BMI1 proto-oncogene, polycomb ring finger)
- BRCA1 (BRCA1 DNA repair associated)
- BRCA2 (BRCA2 DNA repair associated)
- BRSK2 (BR serine/threonine kinase 2)
- BSG (basigin (Ok blood group))
- CA9 (carbonic anhydrase 9)
- CAV1 (caveolin 1)
- CCL2 (C-C motif chemokine ligand 2)
- CCL26 (C-C motif chemokine ligand 26)
- CCL5 (C-C motif chemokine ligand 5)
- CDC73 (cell division cycle 73)
- CDH1 (cadherin 1)
- COL11A1 (collagen type XI alpha 1 chain)
- CST6 (cystatin E/M)
- CXCL2 (C-X-C motif chemokine ligand 2)
- DLK1 (delta like non-canonical Notch ligand 1)
- DUSP1 (dual specificity phosphatase 1)
- E2F4 (E2F transcription factor 4)
- EGFR (epidermal growth factor receptor)
- EPHA3 (EPH receptor A3)
- ERBB3 (erb-b2 receptor tyrosine kinase 3)
- ESR1 (estrogen receptor 1)
- EZH2 (enhancer of zeste 2 polycomb repressive complex 2 subunit)
- F13A1 (coagulation factor XIII A chain)
- F3 (coagulation factor III, tissue factor)
- FASN (fatty acid synthase)
- FGFR2 (fibroblast growth factor receptor 2)
- FOXA1 (forkhead box A1)
- FXYD5 (FXYD domain containing ion transport regulator 5)
- GATA3 (GATA binding protein 3)
- GDF15 (growth differentiation factor 15)
- GIPC1 (GIPC PDZ domain containing family member 1)
- GPER1 (G protein-coupled estrogen receptor 1)
- GPI (glucose-6-phosphate isomerase)
- GSK3B (glycogen synthase kinase 3 beta)
- HBEGF (heparin binding EGF like growth factor)
- HGF (hepatocyte growth factor)
- HNF4A (hepatocyte nuclear factor 4 alpha)
- HSF1 (heat shock transcription factor 1)
- HSPA5 (heat shock protein family A (Hsp70) member 5)
- IL17A (interleukin 17A)
- IL22 (interleukin 22)
- IL6 (interleukin 6)
- JAK2 (Janus kinase 2)
- KLK3 (kallikrein related peptidase 3)
- KRAS (KRas proto-oncogene, GTPase)
- KRT18 (keratin 18)
- KRT8 (keratin 8)
- LEP (leptin)
- LGALS1 (galectin 1)
- LGALS3 (galectin 3)
- LOXL2 (lysyl oxidase like 2)
- MAP2K4 (mitogen-activated protein kinase kinase 4)
- MB (myoglobin)
- MCL1 (MCL1 apoptosis regulator, BCL2 family member)
- MDM2 (MDM2 proto-oncogene)
- MET (MET proto-oncogene, receptor tyrosine kinase)
- MIR148A (microRNA 148a)
- MIR205 (microRNA 205)
- MIR30D (microRNA 30d)
- MIRLET7A1 (microRNA let-7a-1)
- MIRLET7B (microRNA let-7b)
- MIRLET7C (microRNA let-7c)
- MME (membrane metalloendopeptidase)
- MMP1 (matrix metallopeptidase 1)
- MMP11 (matrix metallopeptidase 11)
- MMP14 (matrix metallopeptidase 14)
- MMP2 (matrix metallopeptidase 2)
- MMP3 (matrix metallopeptidase 3)
- MMP9 (matrix metallopeptidase 9)
- MORC3 (MORC family CW-type zinc finger 3)
- MSH6 (mutS homolog 6)
- MUC1 (mucin 1, cell surface associated)
- MUC4 (mucin 4, cell surface associated)
- MUTYH (mutY DNA glycosylase)
- NANOGP8 (Nanog homeobox retrogene P8)
- NEWENTRY
- NOTCH2 (notch receptor 2)
- NRG1 (neuregulin 1)
- PALB2 (partner and localizer of BRCA2)
- PCGEM1 (PCGEM1 prostate-specific transcript)
- PCNA (proliferating cell nuclear antigen)
- PDGFD (platelet derived growth factor D)
- PDPN (podoplanin)
- PIK3CA (phosphatidylinositol-4,5-bisphosphate 3-kinase catalytic subunit alpha)
- PKM (pyruvate kinase M1/2)
- PLK1 (polo like kinase 1)
- PLXND1 (plexin D1)
- POSTN (periostin)
- PROK1 (prokineticin 1)
- PROM1 (prominin 1)
- PTEN (phosphatase and tensin homolog)
- PTGS2 (prostaglandin-endoperoxide synthase 2)
- PTHLH (parathyroid hormone like hormone)
- RB1 (RB transcriptional corepressor 1)
- RCVRN (recoverin)
- RET (ret proto-oncogene)
- RHBDF2 (rhomboid 5 homolog 2)
- RPL11 (ribosomal protein L11)
- RPL5 (ribosomal protein L5)
- SCUBE1 (signal peptide, CUB domain and EGF like domain containing 1)
- SFRP1 (secreted frizzled related protein 1)
- SLC16A4 (solute carrier family 16 member 4)
- SMOC1 (SPARC related modular calcium binding 1)
- SNAI1 (snail family transcriptional repressor 1)
- SNCA (synuclein alpha)
- STAT3 (signal transducer and activator of transcription 3)
- TGFB1 (transforming growth factor beta 1)
- TGFBR2 (transforming growth factor beta receptor 2)
- THBS2 (thrombospondin 2)
- THBS4 (thrombospondin 4)
- THY1 (Thy-1 cell surface antigen)
- TNFSF11 (TNF superfamily member 11)
- TNK2 (tyrosine kinase non receptor 2)
- TP53 (tumor protein p53)
- TRIM33 (tripartite motif containing 33)
- TRPM1 (transient receptor potential cation channel subfamily M member 1)
- TWIST1 (twist family bHLH transcription factor 1)
- UIMC1 (ubiquitin interaction motif containing 1)
- VNN1 (vanin 1)
- WNT1 (Wnt family member 1)
- WNT10B (Wnt family member 10B)
